Organism: Escherichia coli K-12
Source: iModulonDB, PRECISE 278
Method: independent component analysis of RNA-seq profiles; genes with weights of opposite sign move in opposite directions

Genes (21):
- cysP (thiosulfate/sulfate ABC transporter periplasmic binding protein CysP): weight +0.250
- cysD (sulfate adenylyltransferase subunit 2): weight +0.238
- cysJ (sulfite reductase, flavoprotein subunit): weight +0.234
- cysU (sulfate/thiosulfate ABC transporter inner membrane subunit CysU): weight +0.231
- yciW (putative peroxidase YciW): weight +0.212
- cysI (sulfite reductase, hemoprotein subunit): weight +0.204
- cysW (sulfate/thiosulfate ABC transporter inner membrane subunit CysW): weight +0.200
- cysN (sulfate adenylyltransferase subunit 1): weight +0.187
- cysC (adenylyl-sulfate kinase): weight +0.178
- tsuA (thiosulfate transporter): weight +0.173
- cysA (sulfate/thiosulfate ABC transporter ATP binding subunit): weight +0.171
- cysH (phosphoadenosine phosphosulfate reductase): weight +0.161
- tsuB (putative thiosulfate sulfurtransferase): weight +0.153
- tcyP (cystine/sulfocysteine:cation symporter): weight +0.148
- sbp (sulfate/thiosulfate ABC transporter periplasmic binding protein Sbp): weight +0.138
- cbl (DNA-binding transcriptional activator Cbl): weight +0.123
- cysK (cysteine synthase A): weight +0.117
- iaaA (isoaspartyl dipeptidase proenzyme): weight +0.078
- gsiA (glutathione ABC transporter ATP binding subunit GsiA): weight +0.078
- cysM (cysteine synthase B): weight +0.077
- tcyJ (cystine ABC transporter periplasmic binding protein): weight +0.073

iModulon: CysB
Regulator: CysB
Function: Inorganic sulfate assimilation
Category: Amino Acid and Nucleotide Biosynthesis
